# WARS2-related combined oxidative phosphorylation defect

Organism: Homo sapiens
Source: Orphanet rare diseases and associated genes

A rare mitochondrial oxidative phosphorylation disorder characterized by a spectrum of three main clinical phenotypes comprising a severe neonatal phenotype with early fatal lactic acidosis, a more protracted course with early-onset developmental delay, motor weakness, extrapyramidal signs, and with or without epilepsy, and a phenotype with normal early development and Parkinson-like symptoms starting around the age of one year. Additional, variably reported, signs and symptoms include cardiomyopathy, optic anomalies, hepatosplenomegaly, and abnormal brain MRI findings, among others. Deficiencies in mitochondrial oxidative phosphorylation enzymes are inconsistent.

Associated genes (1):
- WARS2 (tryptophanyl tRNA synthetase 2, mitochondrial): disease-causing germline mutation(s), PMID:28236339 PMID:29783990

Identifier: ORPHA:572798
Parent terms: is a Mitochondrial disorder due to a defect in mitochondrial protein synthesis; is a Neurometabolic disease; is a Rare syndromic intellectual disability without multiple congenital anomalies/dysmorphic syndrome
